L-alanine catabolic process
Drosophila melanogaster, Gene Ontology annotations

The chemical reactions and pathways resulting in the breakdown of L-alanine.

Identifier: GO:0042853
Synonyms: L-alanine breakdown; L-alanine catabolism; L-alanine degradation
Parent terms: is a amino acid catabolic process; is a proteinogenic amino acid catabolic process
Aspect: biological process
Evidence codes: IBA biological aspect of ancestor; IEA electronic annotation; IMP mutant phenotype

Genes annotated directly (2):
- CG11241 (uncharacterized protein): involved in, IBA
- CG1640 (uncharacterized protein): involved in, IMP PMID:37932430; IEA
